fibroblast activation
Sus scrofa, Gene Ontology annotations

A change in the morphology or behavior of a fibroblast resulting from exposure to an activating factor such as a cellular or soluble ligand.

Identifier: GO:0072537
Parent terms: is a cell activation
Aspect: biological process
Evidence codes: IEA electronic annotation

Genes annotated directly (3):
- RGCC (regulator of cell cycle): involved in, IEA
- IL17RA (interleukin 17 receptor A): involved in, IEA
- ULK3 (unc-51 like kinase 3): involved in, IEA
